Relations of Homo sapiens VPREB1 in MSigDB transcription factor motif sets, through Pathway Commons

VPREB1 has its expression controlled by LMO2; MYOD1; TCF3.